Organism: Homo sapiens
Source: miEAA, miRTarBase mature

microRNAs (13):
hsa-miR-627-5p, hsa-miR-937-5p, hsa-miR-18a-3p, hsa-miR-384, hsa-miR-3685, hsa-miR-924, hsa-miR-218-5p, hsa-miR-8081, hsa-miR-335-5p, hsa-miR-526b-5p, hsa-miR-21-5p, hsa-miR-492, hsa-miR-5009-3p

microRNA set: ST6GAL1
